SIHA
Homo sapiens, Harmonizome dataset DepMap CRISPR Gene Dependency

Link: https://depmap.org/portal/cell_line/ACH-000556
Set type: cell line
Association: gene-cell line associations by sensitivity of cell line to gene knockdown
Measurement: relative cell proliferation

Genes (195):
CACNA1A, COL8A1, KDM4A, GJB2, ZER1, UBE3A, RAPGEF3, ARPC5L, SMR3A, ISL2, KRT18, SIRT1, DRC7, BIN2, S100Z, TNFRSF13B, ITGA10, SLC28A1, OTOP3, FAM234B, SLC25A25, CDH16, TXNIP, MATCAP1, EIF2AK4,
ZNF226, ITGA7, OLFML2B, ANKRD35, CRB2, CREBBP, PTP4A3, ANKRD62, GPD1, CMTM3, GLUL, SLC6A2, MAPK13, ING4, TBX19, PTGER2, TSACC, NFIC, TMEM174, SLAMF8, ZDHHC1, TPPP, GNLY, OOEP, IL36A,
ZC3H7B, SP7, PIK3CB, LRRC71, CTXN3, NFAT5, SYT17, FGF21, CARTPT, FGFR1, PLIN4, HEBP1, DRC2, CHRNA9, ASNS, CST6, HORMAD2, PDPR, IMPACT, OGFOD3, DCAF15, TMEM215, GUCA2B, ST3GAL5, ZNF319,
PGLYRP1, ACOX2, ZNF697, ODAD1, HEXD, TMEM8B, RIT2, PPY, TAMALIN, ATP1B2, TEX19, MEX3B, CCL17, GSG1, FPR2, TJAP1, CELF3, CD5, AZIN1, KPNA6, BCAT2, OR10P1, CD80, VDR, APOLD1,
CRIP3, TRPV2, S100B, PHAF1, PLAC8, CNGA3, SETD1B, NPHS1, HJV, DNAJC18, KRABD5, SLC6A9, SLC4A9, KEAP1, NPPB, PLA2G4F, CSPG4, TCP11, BCAN, SMIM14, C16orf90, PLVAP, DRGX, NLRC5, C1QC,
UGDH, CD7, PAK6, AXIN1, TUBB4A, CHRM4, NMNAT1, PRF1, BOC, SIT1, DCTN1, LRCH2, GUCA1B, CHST8, RSPH1, MINDY1, ZNF287, WNT8A, NIN, PPARGC1B, LCE6A, MAPT, ADRA2B, RB1, ST6GALNAC4,
RFX8, EXT2, CCDC88B, CORO7, SLAMF1, B3GAT3, PGF, ZNF317, CFP, CDKL3, KIAA1755, CLEC18B, AKNA, LHFPL5, CNKSR2, M1AP, AMIGO1, ITGA2B, TEX101, CXCL5, FOXN1, RORC, PLCH1, ENDOU, SLC22A25,
SEMA4A, OVOL1, UXS1, FAM229B, SLC4A8, DOK1, MYL7, CES5A, EPS8L3, PF4, ANXA9, GHRH, MSRB1, UGT2B11, ALX3, CTRB1, ACKR5, CLDN4, DPEP2, MT1G
